pantothenate biosynthetic process (GO:0015940)
Saccharomyces cerevisiae, YeastEnrichr library GO Biological Process 2018

Set type: genes annotated to a Gene Ontology biological process

Genes (9):
CBS2, ECM31, FMS1, PAN5, PAN6, SPE1, SPE2, SPE3, SPE4
